Sulfur-2 iModulon
Pseudomonas syringae pv. tomato DC3000, iModulonDB, dataset modulome

Function: Sulfur starvation response protein (oscA), alkane sulfonate transporters, sulfate transporters, amino acid transporters
Category: Metabolism
Method: independent component analysis of an RNA expression compendium
Expression variance explained: 1.50%

Member genes:
- PSPTO_RS01210: hypothetical protein
- oscA (PSPTO_0307): sulfur starvation response protein OscA [Function unknown]
- sbp (PSPTO_0308): sulfate ABC transporter substrate-binding protein [Inorganic ion transport and metabolism]
- cysT (PSPTO_0309): sulfate ABC transporter permease subunit CysT [Inorganic ion transport and metabolism]
- cysW (PSPTO_0310): sulfate ABC transporter permease subunit CysW [Inorganic ion transport and metabolism]
- PSPTO_1793: cysteine dioxygenase [Energy production and conversion]
- PSPTO_2425: LLM class flavin-dependent oxidoreductase [Energy production and conversion]
- tonB-2 (PSPTO_2481): energy transducer TonB [Cell wall/membrane/envelope biogenesis]
- PSPTO_2487: class II aldolase/adducin family protein [Carbohydrate transport and metabolism]
- PSPTO_3077: alkene reductase [Energy production and conversion]
- PSPTO_3084: amino acid ABC transporter permease [Inorganic ion transport and metabolism]
- PSPTO_3085: amino acid ABC transporter permease [Inorganic ion transport and metabolism]
- PSPTO_RS29905: hypothetical protein
- PSPTO_3086: helix-turn-helix domain-containing protein [Transcription]
- PSPTO_3094: DUF3574 domain-containing protein [Cell wall/membrane/envelope biogenesis]
- ssuD (PSPTO_3466): FMNH2-dependent alkanesulfonate monooxygenase [Energy production and conversion]
- PSPTO_3467: sigma-54-dependent Fis family transcriptional regulator [Transcription]
- PSPTO_RS29930: hypothetical protein
- PSPTO_4747: hypothetical protein
- PSPTO_RS25355: hypothetical protein
- PSPTO_RS26690: DUF1534 domain-containing protein
- PSPTO_5184: SfnB family sulfur acquisition oxidoreductase [Lipid transport and metabolism]
- PSPTO_5197: ABC transporter ATP-binding protein [Inorganic ion transport and metabolism]
- PSPTO_5198: TauD/TfdA family dioxygenase [Secondary metabolites biosynthesis, transport, and catabolism]
- PSPTO_5216: MetQ/NlpA family ABC transporter substrate-binding protein [Cell wall/membrane/envelope biogenesis]
- PSPTO_5217: sigma-54-dependent Fis family transcriptional regulator [Transcription]
- PSPTO_5218: alpha/beta hydrolase [Function unknown]
- PSPTO_5313: TOBE domain-containing protein [Coenzyme transport and metabolism]
- ssuB (PSPTO_5314): aliphatic sulfonates ABC transporter ATP-binding protein [Inorganic ion transport and metabolism]
- ssuC (PSPTO_5315): aliphatic sulfonate ABC transporter permease SsuC [Inorganic ion transport and metabolism]
- PSPTO_5316: sulfonate ABC transporter substrate-binding protein [Inorganic ion transport and metabolism]
- PSPTO_5317: peroxiredoxin [Post-translational modification, protein turnover,and chaperones]
